Abnormal Direction Of Embryo Turning MP:0004190
Mus musculus, Enrichr library MGI Mammalian Phenotype Level 4 2024

Set type: genes associated with a phenotype
Resource: http://www.informatics.jax.org/

Genes (12):
Cfc1, Disp1, Dll1, Ift57, Invs, Megf8, Pkd1l1, Pkd2, Rfx3, Smo, Tbx6, Wdr35
